Relations of Homo sapiens SH3BGRL2 in curated interaction databases, through Pathway Commons

SH3BGRL2 interacts with ACTB (BioGRID) [PMID 35271311]; BCAR1 (BioGRID) [PMID 33001583]; BMI1 (IntAct) [PMID 34316702]; BTF3 (BioGRID) [PMID 33644029]; CAPZB (BioGRID) [PMID 35271311]; CFTR (IntAct/BioGRID) [PMID 17110338]; DAPK1 (IntAct/BioGRID) [PMID 32707033]; ESR2 (BioGRID) [PMID 29509190]; FOXA1 (BioGRID) [PMID 30572598]; HDLBP (BioGRID) [PMID 36244648]; HNF4A (BIND) [PMID 14988562]; IQCB1 (IntAct/BioGRID) [PMID 21565611]; MAB21L2 (IntAct/BioGRID) [PMID 30833792]; MYC (BioGRID) [PMID 35013218]; PAN2 (BioGRID) [PMID 23398456]; PCNA (IntAct) [PMID 26030842]; PLK4 (BioGRID) [PMID 27872092]; PRDX1 (BioGRID) [PMID 22939629]; PRNP (IntAct/BioGRID) [PMID 29791485]; RAF1 (BioGRID) [PMID 36244648]; SOX2 (BioGRID) [PMID 34732716]; UBE2D1 (BioGRID) [PMID 22939629]; USP14 (BioGRID) [PMID 30425250].